decreased heart right ventricle size
Mus musculus (genes given as human orthologs), Harmonizome dataset MPO Gene-Phenotype Associations

less than average size of the right ventricle compared to the average for a particular population (Mammalian Phenotype Ontology, MP_0003649)

Link: http://www.informatics.jax.org/searches/Phat.cgi?id=MP:0003649
Set type: phenotype
Association: gene-phenotype associations from phenotyping studies of knockout mice
Measurement: association by various assays depending on phenotype

Genes (11):
- CFC1 (cryptic, EGF-CFC family member 1)
- CNTRL (centriolin)
- FLNA (filamin A)
- HAND2 (heart and neural crest derivatives expressed 2)
- HAS2 (hyaluronan synthase 2)
- HHEX (hematopoietically expressed homeobox)
- IFT172 (intraflagellar transport 172)
- MAPK7 (mitogen-activated protein kinase 7)
- NEK8 (NIMA related kinase 8)
- PITX2 (paired like homeodomain 2)
- TMEM67 (transmembrane protein 67)
